Organism: Homo sapiens
Source: miEAA, miRPathDB GO Biological process mature

microRNAs (1):
- hsa-miR-222-3p

microRNA set: positive regulation of mast cell proliferation
